Organism: Homo sapiens
Source: DGIdb

Targets (5):
- PRKCA (protein kinase C alpha): inhibitor; GuideToPharmacology
- PRKCB (protein kinase C beta): inhibitor; GuideToPharmacology
- PRKCD (protein kinase C delta): inhibitor; GuideToPharmacology
- PRKCG (protein kinase C gamma): inhibitor; GuideToPharmacology
- PRKCZ (protein kinase C zeta): inhibitor; GuideToPharmacology

Compound: Gö 6983
